Compounds and their targets, Probes & Drugs
Organism: Homo sapiens

PD139765: FAAH (covalent)
PD139766: FAAH (covalent)
PD139767: FAAH (covalent)
PD139866: FAAH (covalent)
PD139867: FAAH (covalent)
PD139868: FAAH (covalent)
PD139869: FAAH (covalent)
PD139870: FAAH (covalent)
PD139871: FAAH (covalent)
PD139872: FAAH (covalent)
PD139873: FAAH (covalent)
PD139874: FAAH (covalent)
PD139875: FAAH (covalent)
PD139876: FAAH (covalent)
PD139877: FAAH (covalent)
PD139878: FAAH (covalent)
PD139879: FAAH (covalent)
PD139880: FAAH (covalent)
PD139881: FAAH (covalent)
PD139882: FAAH (covalent)
PD139883: FAAH (covalent)
PD139884: FAAH (covalent)
PD140018: FAAH (covalent)
PD140029: FAAH (covalent)
PD140039: FAAH (covalent)
PD140054: FAAH (covalent)
PD137003: FAAH (covalent; biochemical pActivity 10.0)
PD134884: FAAH (covalent; biochemical pActivity 4.01); MGLL (covalent; biochemical pActivity 5.29)
N-(3-Fluorphenyl)-maleimid: FAAH (covalent; biochemical pActivity 4.05); RTT109 (biochemical pActivity 5.11); MGLL (covalent; biochemical pActivity 5.62)
PD135116: FAAH (covalent; biochemical pActivity 4.06); MGLL (covalent; biochemical pActivity 5.67)
PD135118: FAAH (covalent; biochemical pActivity 4.19); MGLL (covalent; biochemical pActivity 5.1)
PD134885: FAAH (covalent; biochemical pActivity 4.27); MGLL (covalent; biochemical pActivity 5.37)
PD134875: FAAH (covalent; biochemical pActivity 4.28); MGLL (covalent; biochemical pActivity 5.15)
N-(4-Bromophenyl)maleimide: FAAH (covalent; biochemical pActivity 4.29); RTT109 (biochemical pActivity 5.31); MGLL (covalent; biochemical pActivity 5.36)
PD134881: FAAH (covalent; biochemical pActivity 4.35); MGLL (covalent; biochemical pActivity 5.22)
PD135244: FAAH (covalent; biochemical pActivity 4.6); PHGDH (biochemical pActivity 6.47); MGLL (covalent; biochemical pActivity 6.5)
PD134886: FAAH (covalent; biochemical pActivity 4.63); MGLL (covalent; biochemical pActivity 5.75)
PD134880: FAAH (covalent; biochemical pActivity 4.65); MGLL (covalent; biochemical pActivity 5.52)
PD134882: FAAH (covalent; biochemical pActivity 4.72); MGLL (covalent; biochemical pActivity 5.43)
PD135113: FAAH (covalent; biochemical pActivity 4.78); MGLL (covalent; biochemical pActivity 6.1)
